# coronary sinus valve morphogenesis

Organism: Macaca mulatta
Source: Gene Ontology annotations
Aspect: biological process
Evidence codes: IEA electronic annotation

The process in which the structure of the coronary sinus valve is generated and organized.

Genes annotated directly (1):
- NOTCH1 (notch receptor 1): involved in, IEA

Identifier: GO:0003182
Parent terms: is a heart valve morphogenesis; part of coronary sinus valve development
